Undifferentiated type A spermatogonium, Testis
Mus musculus, CellMarker 2.0

Cell Ontology: CL:0000020
Papers: CDH1 is a specific marker for undifferentiated spermatogonia in mouse testes. Biology of reproduction 2006 (PMID 17035642)
Tissue: Testis
Condition: normal

Marker genes (1):
- Cdh1 (cadherin 1): experiment (PMID 17035642)
